Set: D283MED
Species: Homo sapiens
Database: Harmonizome dataset CCLE Cell Line Gene CNV Profiles
Set type: cell line
Association: gene-cell line associations by copy number variation of gene across cell lines
Measurement: copy number variation by microarray

High copy number (261):
RHEX, DEFB4A, LRRC55, H2AC20, H2AC21, H2BC21, H2BW1, SV2A, BOLA1, LOC100500773, GDF6, MTERF3, LOC100288748, PLEKHF2, TSPYL5, GEM, MTDH, CDH17, TRIQK, PTDSS1, LINC01298, INTS8, NDUFAF6, ESRP1, TP53INP1,
CCNE2, LINC02906, CIBAR1, RBM12B, RBM12B-AS1, TMEM67, CIBAR1-DT, MIR378D2, PDP1, FSBP, RAD54B, MIR3150B, MIR3150A, CPQ, RPL30, SNORA72, LAPTM4B, RIDA, ERICH5, FLJ46284, MIR875, MIR599, COX6C, RGS22, RNF19A,
CFAP418, FBXO43, POLR2K, MIR4471, KCNS2, CTHRC1, SLC25A32, FZD6, ANKRD46, DCAF13, POP1, MATN2, CIMAP2, PABPC1, SLEAR, DPY19L4, SPAG1, BAALC-AS1, MIR3151, BAALC-AS2, ATP6V1C1, SNX31, PTPRJ, CPNE3, KCNB2,
OSR2, STK3, NIPAL2, YWHAZ, E2F5, RBIS, PSKH2, CA13, RSPO2, PI15, CRISPLD1, RUNX1T1, NACA4P, MIR548D1, MIR548AA1, CA2, CA3, DCSTAMP, BAALC, LRP12, AZIN1, MIR548A3, TERF1, SBSPON, RMDN1,
WWP1, IL7, ZC2HC1A, PKIA, MIR5680, UBE2W, ELOC, LY96, TMEM70, STAU2-AS1, RPL7, RDH10, CNGB3, HNF4G, PEX2, ZFHX4-AS1, ZFHX4, ZNF706, SDC2, HEY1, KLF10, RRM2B, ENY2, NUDCD1, CA1,
JPH1, GDAP1, FLJ39080, MIR5681B, MIR5681A, MIR2052, LOC100130301, DPYS, ATP6V0D2, EIF3E, STAU2, SLC7A13, VPS13B, STMN2, SNX16, IMPA1, CHMP4C, ZFAND1, SLC10A5, DCAF4L2, MMP16, UBR5, TRHR, MIR548AO, ODF1,
EMC2, RIMS2, RIPK2, SYBU, CNBD1, MRPS28, FABP5, PMP2, FABP4, FABP9, FABP12, ETS1, MIR5708, KCNV1, UQCRB, PAG1, OSGIN2, TMEM74, TPD52, ABRA, ZBTB10, REXO1L1P, CALB1, LINC00534, DECR1,
EBAG9, MIR2053, ZFPM2, ANGPT1, NCALD, PKHD1L1, GRHL2, TMEM64, OTUD6B, MIR4661, SLC26A7, NBN, ZNF704, NECAB1, PIP4P2, C8orf88, OXR1, VIRMA, RALYL, AA06, NOMO2, CCL2, CCL7, CCL11, SLC35G3,
NLE1, FNDC8, RAD51D, CCL8, CCL13, RAD51L3-RFFL, RFFL, LRRC69, TEFM, ZNF830, LIG3, CCT6B, SLFN12, SLFN5, SLFN13, UNC45B, SERHL2, CCL1, LRRCC1, CFAP418-AS1, SLFN12L, SLFN11, SNORD7, PEX12, SLFN14,
ABCC6P1, CSMD3, DPRXP4, ADAP2, TMEM132E, TMEM132E-DT, SUZ12, SH3GL1P2, TMEM98, MIR4733, RNF135, SH3GL1P1, GALM, SRSF7, MIR365B, MIR193A, MIR4725, SPACA3, TBC1D29P, ARGFXP2, LRRC37BP1, UTP6, MIR4724, PGBDF, MMP28,
PSMD11, GAS2L2, RASL10B, RHOT1, AP2B1, TBC1D3H, GOSR1, GHDC, KCNH4, HCRT, LRRC37B

Low copy number (1815):
GLG1 GUSBP10 CDC14C RNY5 SEPTIN7P2 ADCY1 IGFBP3 IGFBP1 ZNF716 MIR3654 SUN3 HUS1 C7orf57 PKD1L1-AS1 UPP1 LINC00525 LINC02902 LOC100130849 MIR514A3 MIR514A2 UACA MRGPRX1 CFAP144P1 RASA4CP SPDYE1
POU6F2-AS1 PSMA2 C7orf25 MRPL32 MRPS24 MIR3943 LOC100506895 BLVRA LINC00957 TNS3 UBE2D4 POLR2J4 OGDH PPIA AEBP1 MIR4649 POLM MYL7 DBNL YKT6 PGAM2 POLD2 GCK TMED4 H2AZ2
DDX56 MIR4657 CAMK2B NUDCD3 YAE1 LOC646999 RALA LINC00265 INHBA CHCHD2 NUPR2 PHKG1 FKBP9P1 SNORA15 CCT6A LOC650226 DKFZp434L192 SUMF2 PSPH MRPS17 ZNF713 NIPSNAP2 HOXA10 HOXA7 HOXA6
HOXA5 HOXA4 HOXA3 HOXA2 HOXA1 HOXA9 HOTAIRM1 HOXA10-HOXA9 HOXA-AS3 LINC02860 MIR196B HOXA10-AS SKAP2 GPR141 MIR1200 SFRP4 EPDR1 STARD3NL AOAH-IT1 PRR15 TRIL MIR550A2 MIR550B2 LINC00997 ZNRF2P1
RP9 LSM5 NT5C3A LOC100130673 FKBP9 KBTBD2 RP9P RNF216-IT1 ZDHHC4 ACTB INTS15 ZNF853 FSCN1 MIR589 FBXL18 GRID2IP FAM220A RAC1 KDELR2 PMS2CL AIMP2 LOC401324 USP42 EIF2AK1 HERPUD2
RNF216 SNORA9 SNHG15 PURB MYO1G SNORA5A SNORA5C SNORA5B NACAD RAMP3 COA1 NQO1 NOB1 FERD3L TWIST1 MIR1538 PER3P1 CBX3 NFE2L3 HNRNPA2B1 MPLKIP RPS2P32 GPNMB MALSU1 LOC100506178
SNORD93 TOMM7 IL6 NUP42 SNX10 NPC1L1 PMS2 VPS4A TMED6 NIP7 COG8 PDF TERF2 ZNF479 SEC61G URGCP-MRPS24 URGCP VPS41 LOC100287704 ZNF733P DDC-AS1 C1GALT1 FIGNL1 COXFA4 ZMIZ2
RPA3 NEUROD6 DDX19B INHBA-AS1 PRPS1L1 OCM CLEC18C SEPTIN14 EXOSC6 EGFR-AS1 SMG1P7 CCT6A3P KIAA0087 VOPP1 TMEM196 EEPD1 IGF2BP3 POLR1F MIR3146 AOAH NME8 MATCAP2 LOC100506497 DPY19L1 DPY19L1P1
WIPI2 RNF216P1 DAGLB RBAKDN RBAK RBAK-RBAKDN LINC01446 POM121L12 HPVC1 RPL23P8 TMEM106B SP4 ZNF12 TBX20 ARL4A SNX7 ISG20 SP8 BET1 GNG11 TFPI2 MIR4652 MIR489 MIR653 HEPACAM2
VSTM2A-OT1 VSTM2A GNGT1 FASTKD4 CCM2 PEG10 SGCE ITPRID1 CASD1 COL1A2 ANLN ASNS MGC72080 MIR140 NFAT5 MIR148A CLK2P1 FAM221A CCDC126 HYCC1 MIR550A3 MIR1972-2 MIR1972-1 PPP1R17 PAX6-AS1
NPVF CYCS CLEC18A JAZF1-AS1 ENKD1 C16orf86 MIR4648 BRAT1 LFNG TAX1BP1 CHTF8 HAS3 HOXA13 HOXA11 HOXA11-AS HOTTIP EVX1 PLEKHH2 EDC4 NRN1L SLC12A4 DPEP3 CTRL PSMB10 LCAT
THAP11 NUTF2 FCSK DDX19A LOC100506083 ST3GAL2 ZNF117 NFATC3 ESRP2 DPY19L2P1 SNORD111 AMZ1 SOSTDC1 ANKMY2 AGR2 SNORD111B COG4 SF3B3 AGR3 MIOS AARS1 FZD1 ZNF273 ERV3-1 CYP51A1
PSKH1 AQP1 ACD PARD6A CRHR2 GARS1 LOC401320 INMT MIR550A1 GGCT MIR550B1 ZNRF2 DKFZP586I1420 GATAD1 LRRD1 MGC16142 PEX1 RBM48 SAMD9 SAMD9L FAM133B GLCCI1 AVL9 SLC29A4 RADIL
PAPOLB TRA2A AP5Z1 MIR4656 FKBP14 MTURN YWHAEP1 ZNF680 LOC641746 ZNF107 CYTH3 CYB5B SCIN OCM2 HSF4 MATCAP1 NOL3 FBXL8 EXOC3L1 FBXL9P TMEM208 ELMO3 E2F4 MIR328 PDK4
PON2 FHOD1 SLC9A5 ASB4 CIAO2B PLEKHG4 TERB1 DYNC1LI2 NAE1 CES4A TPPP3 PDP2 CDH16 CA7 RRAD DLX5 SEM1 MIR591 DLX6 DLX6-AS1 SDHAF3 KCTD19 LRRC36 HSD11B2 AGRP
LOC100131257 RIPOR1 ZDHHC1 VPS50 GOT2 SLC38A7 SRI STEAP4 TEX47 CPVL GNAT3 GNAI1 SLC25A40 DBF4 HGF VWDE DDC DPY19L2P3 ZNRF2P2 UTP4 STK31 CARMIL2 SPDYE7P MLXIPL TBL2
BCL7B FKBP6 FZD9 SBDSP1 TRIM50 MTERF1 NSUN5 LINC01005 ZNF735 ZNF736 GSDME PALS2 CES3 SNTB2 VWC2 LOC441204 ZNF138 SETD6 NDRG4 SNORA50A SNORA46 GFOD2 CHST12 DPY19L2P4 CD36
PLA2G15 DPEP2 ZKSCAN5 ZNF394 ZBED8L PDAP1 PTCD1 BUD31 ARPC1B ZNF655 TMEM130 MIR3609 TMEM225B ZSCAN25 MYH16 CENPT IL34 BRI3 SNORA22 CCT6A2P CDH5 LINC00920 BEAN1 GUSB VKORC1L1
OSBPL3 SMURF1 TANGO6 KLHL7-DT MIR3147 TTYH3 INMT-MINDY4 MINDY4 NOD1 ATP5MF CPSF4 ATP5MF-PTCD1 TK2 KRIT1 ANKIB1 BAIAP2L1 VPS37D METTL27 CLDN4 CLDN3 ABHD11 BICDL3P TMEM270 LANCL2 AKAP9
PLEKHA8 TNRC18 WIPF3 GINS3 MIR3914-1 MIR3914-2 GNA12 TRADD B3GNT9 PON3 PHAF1 LOC100506136 CBFB LOC493754 CALCR PRSS37 ATP6V0D1 NDUFB2 NDUFB2-AS1 ADCK2 MKRN1 OR9A4 CLEC5A CDK13 AHR
MACC1-AS1 MRPS33 MACC1 RNY4 MIR138-2 BMPER GTF2IRD1P1 SBDS TMEM248 KDM7A-DT LIMK1 KDM7A RABGEF1 ELN LAT2 EIF4H GTF2IRD1 MIR590 ITGB8 SLC7A6 CLEC2L KLRG2 FMC1 IFT56 ZC3HAV1L
TMEM213 LOC100129148 LUC7L2 FMC1-LUC7L2 ZC3HAV1 TRIM24 ZNF727 PPP1R9A MMD2 NPY KLHL7 MIR5707 PKD1L1 GJC3 TRIM4 OR2AE1 MIR4468 MIR595 AKR1D1 MIR490 OR2F1 OR2F2 PRSS54 STEAP1 SPMIP7
NPTX2 GRM3 TMEM243 ABCB4 CROT TP53TG1 SVOPL MEOX2 RANBP10 FOXK1 MT3 MT4 HIBADH BBS2 MT2A MT1L MT1M MT1E MT1A MT1DP MT1JP MT1F MT1B MT1X MT1H
MT1G MT1IP CLDN12 CYP3A7-CYP3A51P CYP3A5 CYP3A7 OR6B1 ABCB1 ZNF789 TSNAXIP1 TAC1 DDX28 KPNA7 ARPC1A RUNDC3B LRRC72 PDXDC2P-NPIPB14P ASL CTCF MTSS2 STAG3L4 PMS2P4 TECPR1 SLC7A6OS CES2
LINC00174 STAG3L3 NCF1B GTF2IRD2P1 NSUN5P2 EGFR CMTM2 CMTM3 CRCP CKLF CMTM1 CMTM4 CKLF-CMTM1 LOC541473 GHRHR ELFN1 INTS1 PSMG3 TFAMP1 PSMG3-AS1 MAFK TMEM184A MRM2 NUDT1 FAM131B
ZYX OR6V1 SOFU1 OR6W1P KEL TRPV5 OR9A2 EPHB6 TAS2R40 TMEM139 CASP2 GSTK1 CLCN1 TAS2R41 TAS2R60 ZNF3 ZKSCAN1 ZSCAN21 AZGP1P1 AZGP1 CDK6 OR2A5 SLC12A3 HERPUD1 OR2A25
OR2A2 OR2A12 OR2A14 EPHA1 STX1A DNAJC30 MIR4284 BUD23 ST7-AS1 ST7-OT3 ST7-OT4 CAPZA2 WNT2 ASZ1 ARHGEF34P OR2A7 TMEM60 PHTF2 PON1 SCRN1 SEPTIN7 MIR5692C2 CYP3A43 CYP3A4 UPK3B
ARL2BP PSME3IP1 CCL22 RSPRY1 COQ9 POLR2C CCDC102A DOK4 ADGRG1 ADGRG5 CCL17 CIAPIN1 KATNB1 TAS2R38 ANKRD7 MOXD2P KCTD7 SSBP1 WEE2 DENND11 WEE2-AS1 TAS2R4 TAS2R5 TAS2R3 DENND2A
PRSS58 SLC37A3 TRRAP HYAL6P HYAL4 TMEM229A OR56A3 OR56A5 OR52E6 OR52N2 OR52E4 LMOD2 ASB15 NDUFA5 TRIM5 TRIM34 SPAM1 BHLHA15 TAS2R16 TRIM6 TRIM6-TRIM34 STAG3L1 TRIM74 TRIM73 CASTOR2
NSUN5P1 NCF1C SMPD3 FEZF1 FEZF1-AS1 SEMA3C RFC2 USB1 ZNF319 MMP15 CSNK2A2 CFAP20 BAZ1B UBN2 KIAA1549 CFAP263 ATP6V0A4 CNPY1 SHH INSIG1 PAXIP1-DT HTR5A-AS1 AKR1B1 CYREN TMEM140
STEAP2 CALD1 BPGM DMTF1 AKR1B10 AKR1B15 ELAPOR2 ZPBP MTPN LUZP6 UNCX MAGI2-AS3 MIR3935 AMFR NUDT21 OGFOD1 GNAO1-AS1 LOC100130880 WWOX CREB3L2 LOC283856 GNAO1 YWHAG SSC4D LINC00689
DUS2 FAM180A IKZF1 APOOP5 STRA8 WWP2 EN2 ADCYAP1R1 ST7-AS2 MIR4655 MICALL2 SNX8 TRPV6 CCKBR GVINP1 SMPD1 MRPL17 APBB1 CAVIN3 CNGA4 GPC2 PVRIG TRAPPC14 GAL3ST4 CASTOR3P
STAG3 MIR4658 LAMTOR4 NOBOX CAPNS2 SPDYE3 CAV2 CAV1 COPS6 INTS4P2 MAGI2-AS2 EPO GNB2 GIGYF1 POP7 PILRA PILRB SPACDR MEPCE PPP1R35 TSC22D4 NYAP1 ZCWPW1 PMS2P1 TFR2
PCOLCE MOSPD3 ACTL6B UFSP1 SRRT TRIP6 EPHB4 SLC12A9 JAZF1 SH2B2 OR2AG2 MIR4285 LOC100289561 SPDYE6 LOC154872 CFTR ESYT2 CNPY4 MBLAC1 SLC25A13 FGL2 PMS2P9 ADGRG3 CX3CL1 DRC7
LOC93432 AGK OR56A4 OR56A1 WASL OR56B1 OR52D1 OR52N4 UBQLN3 UBQLNL OR52H1 OR51B6 OR51B2 OR51M1 OR52B6 OR51I1 OR51B4 IQUB PMS2P5 STAG3L2 GTF2IRD2B RCC1L PMS2P3 SPDYE5 POM121C
RNF148 RNF133 SLC13A1 PHF14 LOC285889 CPNE2 LINC00244 RNF32 RNF32-DT WNT16 CDH11 ZFP90 ICA1 PLOD3 FIS1 ZNHIT1 MOGAT3 CLDN15 ETV1 VGF AP1S1 NAT16 SERPINE1 ACHE MIR4653
MUC12 TRIM56 MUC17 PAXIP1 PAXIP1-AS2 NLRC5 HTR5A CPED1 ING3 CCDC146 MDFIC WDR91 CCL26 CTAGE6 CFAP69 MNX1 MNX1-AS1 AGBL3 SLC35B4 ZFAND2A MIR339 CYP2W1 CNOT1 NUP93 LMBR1
PTN HSPB1 RHBDD2 MIR4651 VAC14-AS1 SNORA14A TMEM120A POR MDH2 CCL24 STYXL1 MARVELD3 TAT ZNF821 IST1 ATXN1L SNORA70D PHLPP2 SNORD71 STMP1 CHST4 ZNF19 ZNF23 LOC442497 FOXL3-OT1
SNX13 RPL13AP17 MIR153-2 DYNC2I1 TSPAN13 POM121 TSPAN12 BZW2 CTTNBP2 COBL CRPPA-AS1 LPCAT2 PODXL DCHS1 TPP1 C11orf42 TRIM3 RRP8 FHIP1B TIMM10B OR52B2 OR52W1 ILK ARFIP2 TAF10
SAP25 LRCH4 PCOLCE-AS1 FBXO24 SLC6A2 SPECC1L HIP1 ZP3 RAB19 TAF6 DTX2P1-UPK3BP1-PMS2P11 ZNF890P COL28A1 TES GTPBP10 ARHGEF5 PSMD7 OR51I2 RSBN1L OR56B4 MMP26 OR51L1 OR52E2 OR52J3 OR52A1
OR52A5 OR51Q1 HBBP1 HBD HBE1 HBB ZNF92 GTF2I PTPRZ1 SCAPER CLIP2 POT1 IQCE GPR85 SMIM30 SPMIP8 APTR TMEM168 LSMEM1 MIR3666 HIPK2 RAPGEF5 GSAP UBE3C CDH8
DNAJB6 FLJ44511 PDGFA COX19 AP1G1 SLC13A4 CMTR2 LOC441242 ADAM22 PRMT7 LOC349160 ZNF786 ZNF425 ZNF398 KRABD3 ZNF467 SSPOP ZNF783 ZNF212 ZNF746 ZNF777 AGFG2 MYL10 IFRD1 IRX6
HPX TPST1 FAM20C GPR37 HCCAT5 ORAI2 LOC100506172 NOM1 DGKI FLJ40288 EIF3IP1 PIP HBG1 OR51V1 LOC100630923 PRKRIP1 TAS2R39 SDR42E1 GTF2IRD2 NCF1 AASS CNGB1 TYW1 SEMA3D ZFHX3
CDH3 ZNF815P GPR146 GRB10 DNAAF5 PRKAR1B CHRM2 VAC14 CADPS2 PTPN12 LINC00922 ARMC10 C7orf33 ZNF282 CES1P2 CETP ISL2 LOC155060 GARIN1A KCP LOC100130705 ATP6V1F RNA5SP244 MIR183 MIR182
MIR96 SMKR1 UBE2H IRF5 CALU OPN1SW CCDC136 NRF1 HECW1 LAMB1 DLD CBLL1 SLC26A4-AS1 DUS4L PDIA4 PRKAR2B HBP1 SEMA3A SPMIP4 OR7E12P ZNF195 MRGPRG MRGPRE MRGPRG-AS1 CDH1
AP4M1 TRIM22 GIMAP4 GIMAP6 GIMAP1 GIMAP5 GIMAP1-GIMAP5 GIMAP2 TMEM176A TMEM176B DYNLRB2 KCNH2 ABCB8 ASIC3 CPA1 MIR335 MEST CEP41 MESTIT1 KLF14 KLHDC10 CPA2 SSMEM1 CPA5 TSGA13
TMEM209 TMUB1 COPG2 MIR29A MIR29B1 GET4 LOC100129617 SUN1 CNOT4 DYNC1I1 FDPSP2 CARD11 OR52L1 HSD17B2 TYW1B PARP12 PPP1R3A NAPEPLD RPL19P12 BRAF SEMA3E CES5A NCAPG2 ZFP1 HILPDA
RBM28 IMPDH1 PRRT4 ZNRF1 MLKL MGC27345 LDHD DNAJB9 THAP5 GBX1 ASB10 PRKAG2-AS1 LINC01003 FABP5P3 MIR3907 CRYGN WDR86-AS1 WDR86 RHEB ADAP1 MIR671 ABCF2 SMARCD3 CHPF2 LINC02903
PNPLA8 DHODH KCNQ1DN TRPM5 CD81 TSSC4 TSPAN32 ASCL2 C11orf21 PIK3CG CCDC71L MIR548W LRRC17 TSPAN33 SMO TPI1P2 TNPO3 LOC407835 ZNF767P CREB5 MMP2 DNHD1 STK17A BCAP29 RHOG
PGAP2 LEP LOC100506082 CHRNA10 NUP98 ART1 NPSR1 LOC728743 RARRES2 REPIN1 LINC00996 ZNF775 LRRC61 ZBED10P GIMAP8 GIMAP7 TSSC2 FASTK AOC1 PLLP CPA4 ZC3HC1 PSMC2 SLC26A5 PMPCB
GABARAPL2 DNAJC2 DTX2 TPK1 OR52I2 OR52I1 OR51E2 TRIM68 FOXP2 OR51D1 MIR4687 RRM1 OR51F1 OR52K1 TRIM21 OR51E1 OR52B4 CHST5 MIR4719 MIR4720 TBXAS1 CALN1 LRGUK EIF3B LINC01004
LHFPL3-AS2 LHFPL3-AS1 RFWD3 KMT2E-AS1 FA2H ZNF277 SAMTOR SLC26A4 GCC1 FSCN3 PAX4 ARF5 LRRC4 SND1-IT1 XRCC2 NUB1 PMFBP1 GPER1 PHLDA2 NAP1L4 CARS1 SNORA54 CDKN1C SLC67A1-AS SLC67A1
GPR22 PKD1L3 UMAD1 EFCAB10 RINT1 STRIP2 ST7 TXNL4B AHCYL2 MIR548F4 IRX5 CRNDE KMT2E IRX3 OR51G2 OR51G1 SUGCT OR51T1 MIR129-1 MIR593 KCND2 DNAH11 ART5 ZNF800 GALNT11
MIR592 ACTR3C FLNC LOC100506585 TERF2IP KARS1 ADAT1 CDK14 HBG2 OR51F2 OR52R1 OR51S1 OR52K2 OR52M1 FBXL13 SLC25A33 CMC2 CENPN AKTIP METTL2B GAN CUL1 MIR93 MIR106B MIR25
ACTR3B TMEM170A MON1B TFEC CDHR3 AGAP3 MAF NUTM2A-AS1 GALNT17 SLC26A3 KCNQ1OT1 COG5 OR52E8 NUP205 RBM33 STEAP1B SPI1 ATMIN AMPH SYPL1 SLC4A2 CDK5 ATG9B HDAC9 ATXN7L1
LAMB4 GCSH C11orf40 STXBP6 KIFC3 BCO1 RPGRIP1L ORC5 WDR59 CTRB2 CTRB1 NUDT7 ATP6V0E2 TMEM200A CLEC3A DPY19L2P2 LINC-PINT CACNA2D1 SLC22A3 SRPK2 MIR5090 MIR4467 ALKBH4 LRWD1 POLR2J
LSM8 CTAGE15 TMEM231 SND1 NXPH1 MCM7 CRPPA SYCE1L ZNF862 ATP6V0E2-AS1 ABCB5 CFDP1 C16orf46 CALB2 FAM3C ADAMTS18 GALNTL5 NAMPT MPHOSPH6 ZNF679 KMT2C GARIN1B CHCHD3 ARHGEF35 DGKB
EZH2 VIPR2 MIR3680-1 MIR3680-2 EPHA1-AS1 HSBP1 PCLO CES1 HP HPR CUX1 KLHL36 DPH1 OVCA2 MIR212 MIR132 NPSR1-AS1 CNTNAP4 VAT1L OR1G1 HIC1 CLUH OR1A2 OR1D2 OR1A1
OR3A1 OR3A2 MET TCAF1 TCAF2 MKLN1 CHN2 NEB WFDC1 CLMB MIR1910 MLYCD HSDL1 DNAAF1 SNORD91B SNORD91A TSR1 SRR MNT LOC154761 RBL2 ZDHHC7 CIBAR2 MIR1253 PAFAH1B1
MIR5093 OR1E2 OR1D4 OR1E1 OR3A3 ASPA SPATA22 SERPINF2 MIR3182 LINC01000 GINS2 TRPV3 MAD1L1 RPA1 MIR22HG TLCD2 WDR81 MIR22 METTL16 EMC8 BHLHA9 P2RX5 P2RX5-TAX1BP3 EMC6 TAX1BP3
TRARG1 MIEF2 SMCR8 LLGL1 FLII ALKBH5 PSG1 BCAR1 PSG10P ATP2A3 MEAK7 SACK1G COTL1 P2RX1 MYBBP1A GGT6 TRPC2 SPNS2 CAMKK1 MTHFSD FOXC2 FLJ30679 LOC400548 CDH13 LINC00311
LOC727710 RTN4RL1 LMCD1-AS1 HASPIN OR3A4P KCNG4 SHPK PLD6 COPS3 PDE1C FBXW10 TVP23B MYO1C PITPNA-AS1 INPP5K SCARF1 PRPF8 RILP SRRM3 MBTPS1 SHMT1 IFT22 TOP3A PSG7 PSG6
OR1D5 LOC146513 FOXF1 STIM1 LOC100289650 FOXL1 CRISPLD2 KIAA0513 CYBA IL17C MVD SERPINF1 OSGIN1 FLCN ELMO1 THSD7A PSG11 SMYD4 CRK PRPSAP2 SLC43A2 MED9 RASD1 LINC00917 CHST6
SGSM2 MAP1LC3B LOC100133091 POMZP3 KLHL6 PLCG2 NCBP3 SNAI3 MIR5189 ZFPM1 PRKAG2 PIMREG AIPL1 VMO1 CTNS PSMB6 PLD2 C17orf107 GLTPD2 MINK1 CHRNE TM4SF5 ZNF276 ENO3 INCA1
CAMTA2 GP1BA PFN1 RNF167 SLC25A11 SPAG7 SLC52A1 SPATA2L VPS9D1-AS1 CHMP1A SPATA33 VPS9D1 CDK10 DPEP1 KIF1C SLC22A31 CDH15 LOC400558 GSE1 MRM3 LINC00304 MPRIP ZNF287 ZNF624 LOC283922
ATPAF2 NECAB2 DRG2 FTO ZNF594 USP6 MYO15A MIR1288 UBB CENPV ZNF232 SMG6 C16orf95 GLI3 FAM106C FENDRR MIR5692A1 USP10 YWHAE MIR33B SREBF1 MGC12916 SMCR5 CDRT15 ZNF469
RPAIN C1QBP MIS12 DERL2 LOC728392 CHLSN RABEP1 ZMYND15 MED11 CXCL16 ARRB2 SNORD68 DRC3 USP15 PIGL ACSF3 OSBPL5 DBIL5P GEMIN4 TLCD3A GLOD4 SNORD65 TRPV2 SNORD49B SNORD49A
TOM1L2 ALOX15P1 C17orf100 MIR4520-1 MIR4520-2 SNHG29 CDT1 APRT MEIS3P1 COX4I1 SLC13A5 FANCA LIAT1 CYB5D2 SMTNL2 SNAI3-AS1 RFLNB PELP1 ZNF778 NT5M BBS9 PITPNM3 ZC3H18 KIAA0753 TXNDC17
MED31 LRRC75A PABPN1L ZSWIM7 TRAPPC2L SLC5A10 UBE2G1 GID4 ADORA2B TBC1D26 ANKFY1 CDRT15P2 LHFPL3 SPG7 RNF166 ZCCHC14 WSCD1 NUP88 MIR4731 CPNE7 CA5A FAM185A JPH3 SLC25A35 ARHGEF15
RANGRF LRRN3 RELN TTC19 RNF222 RPL26 NCOR1 PITPNA LOC100128288 KRABD2 XAF1 CDRT15P1 ZZEF1 SPDYE4 CCDC42 SCIMP COX10 CCDC144A ABCA13 ZFP3 CDRT7 NLRP1 LMTK2 TIMM22 HS3ST3B1
LOC100287036 TAF1C MTRNR2L6 SLC7A5 SLC38A8 MFSD6L ELAC2 FBXO39 CDRT4 NDEL1 VAMP2 BORCS6 MIR4521 DOC2B SPIRE2 TUBB3 MC1R CENPBD1P TCF25 DEF8 BACC1 BCL6B MIR497 RNASEK MIR195
SLC16A11 SLC16A13 ALOX12 LOC100506713 RNASEK-C17orf49 MIR497HG CLEC10A ASGR2 COX10-DT TMEM107 LOC100130950 TRPV1 CNTROB ALOX12P2 PLSCR3 ACADVL MIR324 ELP5 PHF23 DVL2 CTDNEP1 GABARAP CLDN7 SLC2A4 ASGR1
YBX2 NOS3 MIR3183 TNFRSF13B NRCAM KLHDC4 PMP22 PIK3R5 PRDM7 NLGN2 TMEM256-PLSCR3 TMEM256 PIK3R6 EXOC4 TRAPPC1
